Organism: Homo sapiens
Source: ChEA3 tissue library, upper GI
Content: genes co-expressed with the factor in samples of this tissue

Co-expressed genes (300):
HTR1DP1, BRDT, RP3-384D21.2, GAL3ST3, CKS1BP7, VN1R1, PABPC1P3, RP11-12A20.6, KYAT3, RP11-504P24.5, MTND2P11, LLPAC-136A2.1, RP11-395M19.1, SERPINA12, PAX3, AC005014.5, NDUFB1P2, RP11-290L1.4, KIF2A, HMGB1P31, GPS2P2, DCST2, RP11-1094M14.1, RP11-231N9.1, PTMAP4,
C1GALT1P1, LTO1P1, HDAC9, BTF3L4, VCPKMT, CH17-39B16.1, HYLS1, MMP21, AC055733.1, RPSAP37, PHF21B, TMEM178B, RP11-220D10.1, RP5-1120P11.4, NDUFB6, CTD-3145H4.1, RP11-67P15.1, KCNK3, NEURL1B, SUGT1P2, FOXI3, BMP4, TRAF5, GPC6, RP4-682C21.2,
TRAPPC14, RPL5P30, RP11-62E14.2, ADAMTS12, AC007163.1, DNAJC5B, TNFSF9, NLGN3, AC073465.3, AP001052.1, BMS1P13, SV2B, MTCYBP3, RP11-715J22.1, MTCYBP14, RP11-591L14.1, YTHDC1, RPS15AP5, MTND2P16, RPL30P2, RHBDL3, MBTD1, RND2, DNM3, HMGB1P41,
RP11-108M9.5, PKNOX1, OGDHL, KIF20B, DUSP8P5, KCNB2, GABRA1, SGCB, TLX3, RP3-477M7.5, CHRNA5, RPL26P31, RP3-432I18.1, RP11-160H12.3, AP000857.2, ZSCAN22, DDX50P1, RP11-204K16.1, YBX1P1, RHEB, RP11-235D19.2, RPS2P1, SAXO5, RP11-727F15.14, DNAJC5G,
OR7E129P, CLTRN, RP11-432M8.18, NIFKP1, CCDC121, RP11-7F18.1, SYF2, RP3-425C14.6, RP11-123C21.2, DIXDC1, SETP17, SH2D3C, ZNF738, EIF3F, RP11-5P22.1, ZNF182, BCLAF1, PPIAP6, RPL15P2, ANKRD39, RYBP, CCDC22, TSHZ1, HMX2, RP11-467J12.3,
SLC4A1APP2, PRICKLE1, LRRC9, AC004158.1, SCX, ZNF404, P2RX3, RP3-455J7.3, PAIP1P1, PKIA, NEIL3, MAGI2, TBPL2, SLC30A10, AC079250.1, SMIM30, GUSBP1, RPL7P41, XRCC1, AC010150.1, RP11-313M3.1, RP11-326C3.16, SEPTIN3, DDX18P1, CCDC107,
ZNF222, RPL7AP65, ALKAL2, RP3-522P13.1, RP11-568J23.1, SLC19A4P, NUP85, VN1R80P, RP11-158M2.6, RP1-228P16.7, EPS8, ASCL1, SGCG, RAC1P4, ZSWIM5P2, AC004938.5, XKR7, OR7E121P, IGHVII-44-3, KLC4, OR10AA1P, HHIP, C2orf80, SNRPCP17, LPAR2,
GGN, RP1-66C13.4, GSTA11P, LEF1, RP11-498D10.8, DMXL2, FLOT1, RP11-129B9.1, GEMIN8P3, RP11-179D22.1, NMNAT2, GAPDHP44, RP11-345K20.2, SETP9, CNTROB, CELF3, CELF2, TRIM23, AC004019.10, TUBB3, LAMC3, RP11-578F21.1, NPHP3-ACAD11, SRSF2, RASA3,
CTD-2063L20.1, RLIMP1, RSL24D1P6, HNRNPCP6, COMMD3, OR7E66P, DNAL4, AC011742.3, RP11-350O14.18, RP11-403N16.5, KCNN2, RPL7P11, GNAQP1, ENTPD5, SNORC, RPL5P28, MACIR, RPL7AP8, SCML4, ZNF346, C18ORF21, AC026150.6, FICD, AP000281.1, AC000374.1,
EIF4A2P3, MRAS, SYT11, TCP1, RPL17P20, IFT88, LY6G6C, RP11-415K20.1, DLX2, RBM24, RP4-800M22.4, SNRPGP14, RPL21P10, PCP2, DNAJB1P1, RP11-347C18.1, SGK2, VPS36, TRIM45, CATSPERE, ZNF789, ZNF717, NR1I3, KCTD17, COXFA4L2,
TTK, AC060834.2, NPM1P13, RP11-203I2.2, HOXA6, DCLRE1B, DPAGT1, SMLR1, RP11-366M4.1, SGO1, ERCC1, SLC7A13, ZNF880, KIF24, RP11-481A20.10, HMGN1P18, TMEM117, EIF3LP2, ZNF195, PCDHB8, MPZL1, RPL27A, APOLD1, MYEF2, AC079807.3,
ZGLP1, METTL4, RP13-685P2.7, AL645728.1, TSPOAP1, GTSE1, RP11-722G7.1, GUCY1B1, CCDC167, XXBAC-B476C20.10, RAB3C, CT45A5, ESF1, AC024560.3, ZCRB1, RP11-350E12.5, KMT5C, RP11-1396O13.2, TVP23CP1, FAM76B, RP11-1281K21.10, CD160, EBLN2, AURKAIP1, STK39

Transcription factor: ZNF565 (zinc finger protein 565)
